Organism: Homo sapiens
Source: MSigDB 2026.2.Hs, GO cellular component

Members (18):
IFT172, IFT20, IFT22, IFT25, IFT27, IFT38, IFT46, IFT52, IFT54, IFT56, IFT57, IFT70A, IFT70B, IFT74, IFT80, IFT81, IFT88, UBXN10

Set: GOCC_INTRACILIARY_TRANSPORT_PARTICLE_B
intraciliary transport particle B
Exact source: GO:0030992
